Relations of Homo sapiens KRT86 in MSigDB transcription factor motif sets, through Pathway Commons

KRT86 has its expression controlled by FOXO4; JUN; REST.